Organism: Mus musculus (genes given as human orthologs)
Source: Harmonizome dataset Allen Brain Atlas Adult Mouse Brain Tissue Gene Expression Profiles
Set type: tissue
Association: gene-tissue associations by differential expression of gene across tissues
Measurement: gene expression by in situ hybridization

High expression (100):
- ADRA2B (adrenoceptor alpha 2B)
- OPLAH (5-oxoprolinase, ATP-hydrolysing)
- C2CD4C (C2 calcium dependent domain containing 4C)
- IGFALS (insulin like growth factor binding protein acid labile subunit)
- CPLX3 (complexin 3)
- DYDC1 (DPY30 domain containing 1)
- ZNF726 (zinc finger protein 726)
- RPL27 (ribosomal protein L27)
- PSD4 (pleckstrin and Sec7 domain containing 4)
- ZNF800 (zinc finger protein 800)
- ZNF467 (zinc finger protein 467)
- FCRL1 (Fc receptor like 1)
- RUMY1 (regulator of UNG2 and MKLN1 interacting yippee protein 1)
- DSG4 (desmoglein 4)
- EDEM3 (ER degradation enhancing alpha-mannosidase like protein 3)
- PDE3A (phosphodiesterase 3A)
- MZT1 (mitotic spindle organizing protein 1)
- SLC12A5 (solute carrier family 12 member 5)
- CXXC4 (CXXC finger protein 4)
- SLCO4C1 (solute carrier organic anion transporter family member 4C1)
- SP1 (Sp1 transcription factor)
- MRC1 (mannose receptor C-type 1)
- FFAR3 (free fatty acid receptor 3)
- SLC5A12 (solute carrier family 5 member 12)
- UBQLN2 (ubiquilin 2)
- BCL10 (BCL10 immune signaling adaptor)
- AQP2 (aquaporin 2)
- CCL25 (C-C motif chemokine ligand 25)
- CXCL6 (C-X-C motif chemokine ligand 6)
- BTBD16 (BTB domain containing 16)
- WDR73 (WD repeat domain 73)
- NPNT (nephronectin)
- PRKAG3 (protein kinase AMP-activated non-catalytic subunit gamma 3)
- ASIC4 (acid sensing ion channel subunit family member 4)
- CDH24 (cadherin 24)
- RAMP1 (receptor activity modifying protein 1)
- SREK1 (splicing regulatory glutamic acid and lysine rich protein 1)
- OR11A1 (olfactory receptor family 11 subfamily A member 1)
- NUDT13 (nudix hydrolase 13)
- PIKFYVE (phosphoinositide kinase, FYVE-type zinc finger containing)
- TST (thiosulfate sulfurtransferase)
- OR6N1 (olfactory receptor family 6 subfamily N member 1)
- INAVA (innate immunity activator)
- SPDEF (SAM pointed domain containing ETS transcription factor)
- PKHD1 (PKHD1 ciliary IPT domain containing fibrocystin/polyductin)
- TRIM55 (tripartite motif containing 55)
- BTN2A2 (butyrophilin subfamily 2 member A2)
- SPO11 (SPO11 initiator of meiotic double strand breaks)
- LRIT1 (leucine rich repeat, Ig-like and transmembrane domains 1)
- HOATZ (HOATZ cilia and flagella associated protein)
- PAX3 (paired box 3)
- FXYD3 (FXYD domain containing ion transport regulator 3)
- RBPMS (RNA binding protein, mRNA processing factor)
- NFKB2 (nuclear factor kappa B subunit 2)
- TBX22 (T-box transcription factor 22)
- CHRNA3 (cholinergic receptor nicotinic alpha 3 subunit)
- FAM151B (family with sequence similarity 151 member B)
- RFX6 (regulatory factor X6)
- TXNDC8 (thioredoxin domain containing 8)
- MTHFD1 (methylenetetrahydrofolate dehydrogenase, cyclohydrolase and formyltetrahydrofolate synthetase 1)
- PPIE (peptidylprolyl isomerase E)
- KCNU1 (potassium calcium-activated channel subfamily U member 1)
- MORN2 (MORN repeat containing 2)
- LCT (lactase)
- OTX2 (orthodenticle homeobox 2)
- WWTR1 (WW domain containing transcription regulator 1)
- RNF111 (ring finger protein 111)
- THBS1 (thrombospondin 1)
- CIITA (class II major histocompatibility complex transactivator)
- CDH19 (cadherin 19)
- SYS1 (SYS1 golgi trafficking protein)
- SCRT2 (scratch family transcriptional repressor 2)
- TYRP1 (tyrosinase related protein 1)
- PDE6C (phosphodiesterase 6C)
- EPHA10 (EPH receptor A10)
- OR9A2 (olfactory receptor family 9 subfamily A member 2)
- KCND1 (potassium voltage-gated channel subfamily D member 1)
- ABCC4 (ATP binding cassette subfamily C member 4 (PEL blood group))
- NEUROD4 (neuronal differentiation 4)
- TNFAIP6 (TNF alpha induced protein 6)
- CACHD1 (cache domain containing 1)
- PLAC8L1 (PLAC8 like 1)
- POFUT1 (protein O-fucosyltransferase 1)
- KBTBD4 (kelch repeat and BTB domain containing 4)
- RWDD3 (RWD domain containing 3)
- INSC (INSC spindle orientation adaptor protein)
- LPXN (leupaxin)
- TTPA (alpha tocopherol transfer protein)
- AXIN2 (axin 2)
- STX3 (syntaxin 3)
- CYSLTR2 (cysteinyl leukotriene receptor 2)
- HP (haptoglobin)
- RASL10A (RAS like family 10 member A)
- RXRG (retinoid X receptor gamma)
- MAB21L1 (mab-21 like 1)
- GABRR2 (gamma-aminobutyric acid type A receptor subunit rho2)
- RNF141 (ring finger protein 141)
- CXorf66 (chromosome X open reading frame 66)
- EQTN (equatorin)
- TUT4 (terminal uridylyl transferase 4)

Low expression (271):
DNAJC16, SRPX, SLC2A10, NUF2, CLDN8, GRIN3B, MYOZ1, GNPNAT1, UPP2, NAPEPLD, GCC2, CYTIP, PELI3, P2RX3, NFE2L2, TRMT6, ABHD2, YAP1, AURKB, CLPTM1L, CDCA7, WNT4, CDC42EP5, NIPSNAP3A, IL17F,
TNFRSF8, RCC1L, SPACA1, MCRS1, RAB3B, TAP2, B3GNT8, UBE2G2, ZBTB14, NFIL3, FGF6, SMG5, EGF, MEP1A, WNT3, CCDC182, ENTPD8, GASK1A, ZFAND5, TFF3, EXOSC6, COL4A2, RNF139, WNT7A, GEMIN4,
GOLGA4, ENOX2, LDLRAD3, CASK, RWDD2B, RMDN2, JMJD8, EARS2, SLC44A3, MYBPC3, TFPI2, ERICH6, MYLK3, PLA2G2C, GPR65, COL4A4, CRLS1, GPR84, EPX, PHF6, PEX11G, USP16, MRPL52, RNF224, ALDH1L2,
MAPKAP1, TCAIM, ZNF503, UNC119B, CCRL2, ISG20L2, PLET1, TSR3, NMB, ZDHHC4, OR2T8, PCDHB14, CFAP68, CIB3, ZCCHC9, PAFAH2, ASCC3, GCNT1, CHCHD5, NUP43, TRMT10A, WEE2, OTUD4, TM6SF1, UGT2B17,
TSHR, EPS8L3, MMP3, PMCH, RPL7L1, CHST9, ACADS, MORC4, PAICS, COPB2, ZFP42, G6PC1, FBXO6, HARS1, NBR1, CRHR2, ATF3, SNRNP27, BID, CLDN14, SLC17A2, MPEG1, TEX261, ARMCX5, ADM,
GLS, NCSTN, MRPL57, GPR45, ANXA7, BORCS5, MRPS12, FOXD3, TP53INP1, RGN, PLBD1, MYBPC2, ARMH3, GNMT, ZBTB48, TBXAS1, GLB1L2, SYCE1, C19orf25, TRIM27, CREB1, SNX8, ACADM, JAML, LARP1,
KLHL15, LCLAT1, DCAF10, ACOT8, MRPL41, CREB3L3, NPHP4, LMX1B, ASCC2, GLMP, C1orf116, SYT6, CIAO2A, TPP2, NEK7, CDC34, MRPL32, L2HGDH, TTC12, RPS13, BTN1A1, F2, SLC31A1, CPLX4, SLC13A1,
NTSR1, DNAH10, SCAMP4, RFTN2, STEAP4, METTL6, ZSWIM3, ARF3, WDSUB1, GTF2H4, KRT28, LARS2, ADAM2, THOP1, CCS, ZBP1, GSDMA, PALMD, PRELID3B, SLC41A3, LCK, IFT52, FAM149B1, RNF40, WBP4,
CRP, BCORL1, POMGNT2, ENO4, C3orf38, CNR2, SUMO3, NAA16, YBX2, XRCC6, PRKAB1, BRPF3, FANCG, HARS2, SRBD1, FRZB, ALPK2, SLC12A1, MARCO, GNAZ, ELF2, PHOSPHO2, DDAH2, AOX1, SEMA3A,
CRH, PROC, ADAM20, OSGIN1, APOL6, NHLH1, MYO5B, MAPK12, TRIM71, GIN1, ABCB11, TENM4, TRIM6, FAM76B, PRR15L, ZNF691, LMBR1L, INTS9, ZNF394, RNPEPL1, TMA16, AP3S2, RETREG1, HPGDS, RNPS1,
TEX22, LHFPL1, TAS1R2, MGAT4A, CLIC5, CNOT1, POLR1F, DNAJA4, RALA, THUMPD1, MAPRE1, RABL2A, SAA1, NLRP10, PABPC4, E4F1, RNF128, CFI, MSH4, POLR3C, LMAN2L

Gene set: Superior colliculus, motor related, intermediate gray layer
